Set: Cytotoxic T cell - Large Intestine
Species: Homo sapiens
Database: Enrichr library HuBMAP ASCTplusB augmented 2022
Set type: marker genes of a cell type
Resource: https://hubmapconsortium.github.io/ccf-asct-reporter/

Genes (104):
RP11-274B21.4 RP11-293B7.1 RP11-292K15.1 RP11-294C11.11 RP11-289I10.2 RP11-28O3.1 RP11-288D15.1 RP11-290L7.3 RP11-288E14.2 RP11-272P10.3 RP11-284B18.3 RP11-290P14.2 RP11-274B21.12 RP11-294C11.1 RP11-28B23.1 CD8A RP11-283C24.2 RP11-270F18.2 RP11-292B8.2 RP11-284L19.1 RP11-274B21.5 RP11-291L22.9 RP11-274J15.2 RP11-274E7.1 RP11-293A21.2
RP11-286H14.1 RP11-292I17.1 RP11-274B21.2 RP11-271K11.6 RP11-274B21.3 RP11-291O7.1 RP11-288K12.1 RP11-272G22.2 RP11-290O12.1 RP11-274E6.1 RP11-281H11.2 RP11-290L1.6 RP11-274B21.1 RP11-294C11.10 RP11-271K11.5 RP11-281B1.2 RP11-294C11.3 RP11-291C6.1 RP11-281O15.2 RP11-281P11.1 RP11-288G3.3 RP11-281J9.1 RP11-286H14.2 RP11-290L7.5 RP11-287J9.1
RP11-274E7.2 RP11-281O15.5 RP11-272J7.6 FOXP3 RP11-290I21.2 RP11-272G22.3 RP11-272L13.4 RP11-287D1.3 RP11-292K15.2 RP11-286B5.1 CD3D RP11-287F9.1 CD4 RP11-270C12.3 RP11-270M14.1 RP11-290H9.2 RP11-274B18.3 RP11-282M24.1 RP11-289I10.3 RP11-293I14.2 RP11-286H14.4 RP11-291L19.1 RP11-285M22.2 RP11-272G22.1 RP11-288G3.4
RP11-281O15.7 RP11-288H12.3 RP11-293K19.1 RP11-273P3.1 RP11-288C17.3 RP11-293B20.2 RP11-293D9.2 RP11-286N22.8 RP11-290D2.5 RP11-289E15.1 RP11-293F5.8 RP11-272L13.2 RP11-285A15.1 RP11-271C24.3 RP11-293G6__B.8 RP11-274B21.13 RP11-270L13.1 RP11-291H24.1 RP11-289K10.1 RP11-289A15.1 RP11-290L1.4 RP11-288C17.1 RP11-284H12.1 RP11-270B14.1 RP11-28P17.3
RP11-272M24.2 RP11-271K11.1 RP11-282M16.1 RP11-290L1.7
